aldehyde dehydrogenase (NAD+) activity
Canis lupus familiaris, Gene Ontology annotations

Catalysis of the reaction: an aldehyde + H2O + NAD+ = a carboxylate + 2 H+ + NADH.

Identifier: GO:0004029
Parent terms: is a aldehyde dehydrogenase [NAD(P)+] activity
Child terms with annotated genes: retinal dehydrogenase (NAD+) activity (3); L-glutamate gamma-semialdehyde dehydrogenase (NAD+) activity (2); succinate-semialdehyde dehydrogenase (NAD+) activity (1); betaine-aldehyde dehydrogenase (NAD+) activity (1); formaldehyde dehydrogenase (NAD+) activity (1); benzaldehyde dehydrogenase (NAD+) activity (2); aminobutyraldehyde dehydrogenase (NAD+) activity (1); aminomuconate-semialdehyde dehydrogenase (NAD+) activity (1); 4-trimethylammoniobutyraldehyde dehydrogenase (NAD+) activity (1); fatty aldehyde dehydrogenase (NAD+) activity (1); 3-deoxyglucosone dehydrogenase (NAD+) activity (1); farnesal dehydrogenase (NAD+) activity (2)
Aspect: molecular function
Evidence codes: IBA biological aspect of ancestor; IEA electronic annotation; ISS sequence or structural similarity

Genes annotated directly (5):
- A0A8I3S2H0: enables, IEA; IBA
- ALDH16A1 (aldehyde dehydrogenase 16 family member A1): enables, IBA
- ALDH1L2 (aldehyde dehydrogenase 1 family member L2): enables, IBA
- ALDH3A1 (aldehyde dehydrogenase 3 family member A1): enables, ISS; IEA
- LOC119868887 (aldehyde dehydrogenase family 3 member A2-like): enables, IEA; IBA

Genes annotated directly: enables, IEA (7):
- ALDH1A2 (aldehyde dehydrogenase 1 family member A2)
- ALDH9A1 (aldehyde dehydrogenase 9 family member A1)
- ALDH4A1 (aldehyde dehydrogenase 4 family member A1)
- ALDH2 (aldehyde dehydrogenase 2 family member)
- ALDH1B1 (aldehyde dehydrogenase 1 family member B1)
- ALDH1A1 (aldehyde dehydrogenase 1 family member A1)
- ALDH7A1 (aldehyde dehydrogenase 7 family member A1)

Genes annotated directly: enables, IBA; IEA (4):
ALDH1A3, ALDH3B1, ALDH1L1, ALDH3B2

Further genes annotated to more specific terms (5):
- ALDH8A1 (aldehyde dehydrogenase 8 family member A1)
- TAS1R2 (taste 1 receptor member 2)
- DHRS4 (dehydrogenase/reductase 4)
- ADH4 (alcohol dehydrogenase 4 (class II), pi polypeptide)
- ALDH5A1 (aldehyde dehydrogenase 5 family member A1)
